Organism: Homo sapiens
Source: miEAA, miRPathDB GO Biological process mature

microRNAs (3):
- hsa-miR-1-3p
- hsa-miR-199a-5p
- hsa-miR-3148

microRNA set: regulation of cardiac conduction
